Organism: Homo sapiens
Source: Harmonizome dataset ENCODE Transcription Factor Binding Site Profiles
Set type: transcription factor binding site profile
Association: gene-transcription factor binding site profile associations by binding of transcription factor near transcription start site of gene in cell line
Measurement: transcription factor DNA-binding by ChIP-seq

Genes (2749):
AAGAB, AAMDC, ABCB7, ABCD4, ABHD11, ABHD12, ABHD15, ABHD17B, ABHD18, ABI1, ABL1, ABT1, ABTB2, ACAD10, ACAD9, ACADSB, ACADVL, ACBD5, ACBD6, ACIN1, ACKR3, ACOT2, ACOT8, ACOX1, ACP2,
ACSL3, ACTG1, ACTN1, ACTN4, ACTR1A, ACTR1B, ACTR2, ACTR3, ACYP2, ADAM17, ADAT2, ADGRF3, ADGRV1, ADH5, ADK, ADSS2, AFF4, AFG2B, AFMID, AGA, AGGF1, AGK, AGR2, AHCTF1, AIMP1,
AIP, AKAP9, AKIRIN2, AKR1A1, AKT2, ALDH3A2, ALDH7A1, ALG13, ALG2, ALG3, ALG5, ALKBH1, AMACR, AMD1, AMOTL2, AMZ2P1, ANAPC13, ANAPC15, ANAPC16, ANAPC5, ANG, ANKAR, ANKFY1, ANKHD1, ANKHD1-EIF4EBP3,
ANKIB1, ANKMY2, ANKRD13C, ANKRD13C-DT, ANKRD34A, ANKRD37, ANKRD42, ANKRD46, ANP32E, ANXA4, AP1G1, AP3M1, AP3S1, AP3S2, AP5M1, APBB2, APBB3, APC, API5, APLP2, APMAP, APOLD1, APRT, AQR, ARF6,
ARFGAP2, ARHGAP1, ARHGEF17, ARID1A, ARID4A, ARID4B, ARIH1, ARL14EP, ARL15, ARL3, ARL4A, ARL5B, ARL6IP1, ARL6IP6, ARMC1, ARMC5, ARMCX5, ARMCX5-GPRASP2, ARNT, ARPC1A, ARPC5L, ARRDC3, ARV1, ASCC1, ASF1A,
ASH2L, ASL, ASNS, ASPH, ASXL2, ATAD2, ATAD2B, ATF4, ATF7IP, ATF7IP2, ATG12, ATG16L2, ATG5, ATL2, ATOSA, ATP1B3, ATP23, ATP2B4, ATP5F1B, ATP5IF1, ATP5MC2, ATP5MF, ATP5MF-PTCD1, ATP5MJ, ATP5MK,
ATP6V1G1, ATP6V1H, ATP9A, ATPSCKMT, ATR, ATRAID, ATRIP, ATXN2L, ATXN7L1, ATXN7L2, ATXN7L3B, AUP1, AURKA, AURKB, AVPI1, AZIN1, B2M, B4GALT4, BABAM1, BAG1, BAG3, BAIAP2, BAMBI, BANF1, BAZ1A,
BBIP1, BBS10, BBS4, BBX, BCAS2, BCKDHB, BCL2L11, BCL2L13, BCL6, BCL9L, BCLAF1, BDNF-AS, BFAR, BICRA, BKGD, BLCAP, BLOC1S6, BLTP3B, BMPR2, BMS1, BMS1P4, BOD1L1, BORCS5, BORCS7, BORCS7-ASMT,
BORCS8, BORCS8-MEF2B, BPGM, BPTF, BRAP, BRCA2, BRF2, BRIX1, BRK1, BRWD1, BRWD1-AS1, BRWD3, BSDC1, BSG, BTBD10, BTBD7, BTF3, BTG1, BTG2, BUD23, BUD31, BZW1, BZW2, C11orf24, C11ORF48,
C11orf58, C11orf65, C12orf60, C14orf119, C15orf40, C16orf46, C16orf95, C17orf75, C18ORF21, C19orf48P, C1GALT1, C1orf53, C21orf58, C21orf91, C22orf39, C2CD4D, C2orf15, C2orf76, C5orf15, C5orf34, C6orf141, C6orf52, C8orf33, C9orf85, CA5BP1,
CA8, CACUL1, CACYBP, CADM1, CAGE1, CALM1, CALM2, CALR, CAMKMT, CAND1, CAPNS1, CAPZA1, CAPZA2, CARD8, CARD8-AS1, CARF, CATSPERE, CBLL1, CBX3, CBX4, CBX5, CCDC121, CCDC134, CCDC137, CCDC142,
CCDC148, CCDC186, CCDC47, CCDC59, CCDC6, CCDC7, CCDC90B, CCDC97, CCN2, CCNC, CCND1, CCND3, CCNG1, CCNI, CCNK, CCNL1, CCNL2, CCNT2, CCT2, CCT3, CCT4, CCT5, CCT6A, CCT6A2P, CCT6A3P,
CCT7, CD2AP, CD55, CDC123, CDC37L1, CDC42EP4, CDC50B, CDC5L, CDH1, CDK10, CDK13, CDKN1B, CDKN2AIP, CDKN2B, CEBPB, CEBPZ, CEMIP2, CENPK, CENPL, CENPO, CENPP, CENPT, CEP120, CEP192, CEP250,
CEP350, CEP63, CEP70, CEP78, CEP95, CEPT1, CETN3, CFAP119, CFAP298, CFAP410, CFL1, CFLAR, CHCHD2, CHCHD4, CHCHD5, CHCHD7, CHD2, CHEK1, CHEK2, CHERP, CHKA, CHMP1B, CHMP2B, CHMP4A, CHMP5,
CHTOP, CHURC1, CHURC1-FNTB, CIAO2A, CIAO3, CIAPIN1, CIPC, CITED2, CKS2, CLDN3, CLDN4, CLHC1, CLIC4, CLK1, CLNS1A, CLTA, CLTC, CLUHP3, CMC1, CMTR2, CNBP, CNOT6, CNOT7, CNOT8, CNPY2,
CNPY4, COA1, COA4, COA5, COG4, COG5, COG8, COIL, COMMD1, COMMD3, COMMD3-BMI1, COPA, COPS4, COPS5, COPZ1, COQ10B, COQ4, COQ5, COQ6, COQ8A, COQ9, COX10, COX11, COX15, COX19,
COX20, COX5B, COX6B1, COX6C, COX7A2, COX7C, COXFA4, CPEB4, CPNE1, CPSF1, CPSF2, CPSF6, CPSF7, CRABP2, CRADD, CRAT, CRBN, CRCP, CREB3L4, CREBZF, CRELD1, CRK, CRKL, CRLS1, CRNDE,
CROT, CRY2, CSDE1, CSE1L, CSKMT, CSNK1A1, CSNK1G3, CSNK2A1, CSRNP2, CSTF1, CTH, CTNNB1, CTNNBL1, CTNND1, CTSA, CUL7, CUTC, CWC15, CXXC5, CYB561A3, CYCS, CYP20A1, CYSRT1, DAAM1, DALRD3,
DANCR, DAP3, DARS2, DAZAP2, DBF4, DBI, DBR1, DBT, DCAF10, DCAF11, DCAF15, DCAF8, DCAKD, DCP1A, DCP2, DCPH1, DCPS, DCTN4, DCTN5, DCUN1D5, DDB1, DDIT3, DDIT4, DDX1, DDX23,
DDX24, DDX27, DDX39B, DDX3X, DDX42, DDX46, DDX47, DDX5, DDX50, DDX54, DDX59, DDX6, DENR, DEPDC1B, DEPDC5, DEPTOR, DERL1, DERL2, DGAT1, DGCR8, DHFR2, DHODH, DHPS, DHRS7, DHTKD1,
DHX15, DHX29, DHX38, DIABLO, DIDO1, DIMT1, DIPK2A, DISP3, DKK1, DLEU2, DLG2, DLG4, DLST, DLX3, DMTF1, DNAAF19, DNAI1, DNAJA1, DNAJA3, DNAJB6, DNAJB9, DNAJC14, DNAJC15, DNAJC19, DNAJC25,
DNAJC25-GNG10, DNAJC30, DNAJC7, DNAJC8, DNTTIP2, DOCK4, DOHH, DOLK, DOT1L, DPM1, DPP8, DPY19L3, DPY19L4, DPY30, DRAM2, DRC8, DRG2, DSCAM-AS1, DSCC1, DSE, DSP, DSTYK, DTWD1, DUS4L, DUSP1,
DUSP19, DYNC1H1, DYNLT2, E2F3, E2F6, EAPP, EBAG9, ECD, ECE2, ECI1, EDEM3, EEA1, EED, EEF1A1, EEF1AKMT1, EEF1AKMT2, EEF1B2, EEF1G, EEF2, EEIG1, EEIG2, EFL1, EFNB1, EFTUD2, EGLN3,
EHD1, EID1, EIF1, EIF1AD, EIF2A, EIF2B1, EIF2B4, EIF2B5, EIF2D, EIF3A, EIF3D, EIF3E, EIF3H, EIF3I, EIF3J, EIF4A1, EIF4A2, EIF4B, EIF4E, EIF4E2, EIF4EBP2, EIF4G2, EIF5, EIF5B, EIPR1,
ELF3, ELK4, ELL, ELMOD3, ELOB, ELOVL1, ELP2, ELP4, EMC2, EMC6, EMC9, EME2, EMG1, EMP2, EMSY, ENDOG, ENTPD3-AS1, ENTR1, EP300, EPB41L4A-AS1, EPC1, EPCAM, EPCIP-AS1, EPHA4, EPHA7,
EPHB3, EPM2AIP1, EPRS1, EPS15L1, ERBB2, ERCC4, ERCC6L2, ERCC6L2-AS1, ERCC8, ERH, ERI2, ERMARD, ERMP1, ERN1, ESCO1, ESD, ESF1, ESR2, ESRP1, ESRP2, ETAA1, ETFA, ETS2, EWSR1, EXOC4,
EXOC5, EXOC8, EXOSC2, EXOSC3, EXOSC4, EXOSC8, EXT1, EZH2, F11R, FAF2, FAM114A2, FAM133B, FAM149B1, FAM151B, FAM161B, FAM174A, FAM177A1, FAM216A, FAM218A, FAM219A, FAM219B, FAM227B, FAM43A, FAM53C, FAM91A1,
FANCM, FARSA, FASN, FASTK, FASTKD2, FASTKD4, FAU, FBXO21, FBXO22, FBXO28, FBXO36, FBXO42, FBXW2, FBXW7, FCHO2, FDXR, FEM1B, FEM1C, FER, FGFR1OP2, FGGY, FIGNL1, FIRRM, FKBP3, FKTN,
FLJ13224, FLJ42351, FLNB, FLYWCH2, FMC1, FNBP4, FNDC3B, FNIP1, FNTB, FOS, FOSL2, FOXA1, FOXC1, FOXD1, FOXJ3, FRA10AC1, FRYL, FSAF1, FTH1, FTL, FTSJ3, FUS, FUT8, FYRD1, FZD8,
G2E3, G3BP1, GABPB1, GABPB1-IT1, GABPB2, GADD45A, GADD45B, GALNS, GALNT10, GAN, GANAB, GARS1, GART, GAS5, GATA3, GATAD1, GATAD2B, GBA1, GCC2, GCH1, GDF15, GDF9, GDI2, GEMIN2, GFM2,
GFRA1, GGA3, GGCX, GGPS1, GID8, GIN1, GINS1, GLCCI1, GLCE, GLG1, GLRX2, GLRX3, GLS, GLUL, GLYCTK, GLYR1, GMEB2, GMPS, GNA13, GNAI2, GNAI3, GNB2, GNL3, GNPAT, GOLGA4,
GORAB, GOSR1, GOT1, GPATCH2, GPATCH2L, GPATCH3, GPBP1, GPBP1L1, GPD2, GPN1, GPN3, GPR107, GPR137C, GPR155, GPRC5A, GRHL2, GRHPR, GRIPAP1, GRN, GRPEL1, GRPEL2, GSK3A, GSK3B, GSPT1, GSS,
GSTCD, GSTO1, GTF2A1, GTF2A2, GTF2B, GTF2H3, GTF2I, GTF3C2, GTF3C3, GTF3C5, GTF3C6, H1-10, H1-10-AS1, H1-2, H1-3, H1-4, H1-5, H2AC11, H2AC12, H2AC13, H2AC14, H2AC17, H2AC20, H2AC21, H2AC25,
H2AC6, H2AC7, H2AC8, H2AJ, H2AX, H2AZ1, H2BC10, H2BC11, H2BC12, H2BC13, H2BC14, H2BC17, H2BC21, H2BC26, H2BC4, H2BC5, H2BC6, H2BC7, H2BC8, H2BC9, H3-3A, H3-3B, H3C1, H3C10, H3C11,
H3C12, H3C4, H3C7, H3C8, H3P6, H4C1, H4C13, H4C16, H4C2, H4C3, H4C4, H4C5, H4C6, H4C8, HACD2, HADHA, HADHB, HAPSTR1, HARS1, HARS2, HASPIN, HAT1, HAUS4, HAUS8, HBS1L,
HCFC1, HDGF, HDLBP, HEATR5A, HECTD2, HELQ, HES1, HEXIM1, HEXIM2, HIF1A, HIGD2B, HIRA, HIRIP3, HMBOX1, HMGB1, HMGB2, HMGN1, HMOX2, HNRNPA0, HNRNPA1, HNRNPA1P10, HNRNPA2B1, HNRNPAB, HNRNPC, HNRNPD,
HNRNPF, HNRNPH1, HNRNPH3, HNRNPK, HNRNPM, HNRNPU, HNRNPUL1, HNRNPUL2, HNRNPUL2-BSCL2, HOMER1, HS3ST3B1, HSCB, HSP90AA1, HSP90AB1, HSPA1L, HSPA2, HSPA4, HSPA5, HSPA8, HSPB1, HSPD1, HSPE1, HSPE1-MOB4, HTRA2, HUWE1,
HYOU1, HYPK, IARS1, IBTK, ICE2, ID1, ID2, ID3, IDE, IDH3B, IDI1, IER2, IER3, IER5, IER5L, IFI27L1, IFT122, IFT46, IGF1R, IGHMBP2, IKZF5, ILF3, IMMP1L, IMP3, IMP4,
INAFM1, INO80D, INO80E, INTS12, INTS13, INTS14, INTS2, INTS4, INTS5, INTS6, INTS6L, INTS8, INTS9, IPO4, IPPK, IQCH, IQGAP1, IREB2, IRF1, IRF2BP2, IRF2BPL, IRS1, IRX2, IRX2-DT, IRX3,
IRX5, ISG20, IST1, ISY1, ISY1-RAB43, ITCH, ITGA3, ITGAV, ITPR1, IVNS1ABP, IWS1, JAK2, JARID2, JMJD4, JMJD6, JMY, JPT1, JTB, JUN, JUNB, KANSL2, KARS1, KAT5, KAT6A, KAT7,
KAT8, KBTBD2, KBTBD4, KCNQ1OT1, KCTD10, KCTD20, KCTD5, KDM1A, KDM1B, KDM2A, KDM4D, KDM5B, KDM5C, KDM6A, KHDC4, KIAA0753, KIAA2013, KIDINS220, KIF11, KIF20B, KIF22, KIF5B, KIFBP, KITLG, KLF10,
KLF5, KLF6, KLHDC4, KLHL12, KLHL20, KLHL25, KLHL27, KLHL7, KLLN, KMT2E, KNTC1, KPNA2, KPNA4, KPNA5, KRABD5, KRCC1, KRIT1, KRR1, KRT18, KRT19, KRT8, KRT80, LACTB2, LAP3, LAPTM4A,
LARP4, LARS1, LASP1, LATS1, LDAH, LEMD3, LEO1, LETMD1, LGMN, LGR4, LIAS, LIMS1, LIN7A, LIN7C, LIN9, LINC00273, LINC00467, LINC01011, LINC01465, LINC01547, LINC01816, LINC02913, LLGL2, LLPH, LMAN2,
LMNA, LMX1B, LNP1, LNPEP, LNPK, LNX1, LNX2, LOC100128164, LOC100130987, LOC100132111, LOC100132356, LOC100268168, LOC100288181, LOC100288748, LOC100288842, LOC100288846, LOC100289230, LOC100289361, LOC100289511, LOC100506207, LOC100507053, LOC100507217, LOC100507250, LOC100507501, LOC100630918,
LOC145783, LOC148413, LOC256880, LOC283335, LOC284080, LOC440600, LOC644656, LOC644961, LOC648987, LOC652276, LOC81691, LOC93622, LOH12CR2, LRATD2, LRBA, LRCH3, LRIF1, LRP6, LRR1, LRRC1, LRRC28, LRRC41, LRRC8B, LRRFIP2, LRSAM1,
LSG1, LSM14A, LSM3, LSR, LTAP1, LTO1, LUC7L, LUC7L2, LUZP1, LYRM2, LZTS2, MACIR, MACO1, MAFB, MAGEF1, MAIP1, MAK16, MALAT1, MALSU1, MAML1, MAML3, MAN1A2, MAN1B1, MAN2C1, MAP3K1,
MAP3K11, MAP3K3, MAP3K8, MAP4, MAPK14, MAPK1IP1L, MAPK6, MAPKAP1, MARCHF3, MARCHF6, MARCHF7, MARCKSL1, MAST4, MAT2A, MAU2, MAVS, MBD4, MBD5, MBLAC2, MBNL1, MBTPS1, MBTPS2, MCCC2, MCEE, MCL1,
MCM4, MCU, MDC1, MDH1, MDH1B, MDH2, MDM2, MDM4, MED1, MED11, MED13, MED18, MED21, MED22, MED23, MED29, MED4, MED7, MEF2A, MEF2D, MEIS1, MEIS2, MEPCE, METAP2, METRNL,
METTL16, METTL18, METTL23, METTL25, METTL2A, METTL9, MFAP3, MFSD11, MFSD8, MGAT1, MGAT2, MGC72080, MGME1, MIA2, MIA3, MIB1, MICU2, MIGA2, MINDY2, MIR1281, MIR1292, MIR141, MIR1469, MIR1538, MIR191,
MIR200C, MIR21, MIR2110, MIR3143, MIR3153, MIR3175, MIR3184, MIR3189, MIR3193, MIR320A, MIR3615, MIR3648-1, MIR3651, MIR3656, MIR3661, MIR3687-1, MIR3912, MIR3913-1, MIR3913-2, MIR3928, MIR423, MIR425, MIR4426, MIR4429, MIR4442,
MIR4449, MIR4453, MIR4453HG, MIR4470, MIR4492, MIR4519, MIR4522, MIR4523, MIR4638, MIR4651, MIR4683, MIR4707, MIR4754, MIR4757, MIR4795, MIR618, MIR636, MIRLET7I, MIS12, MIS18BP1, MITD1, MKKS, MKRN2, MKS1, MLEC,
MLH1, MLLT10, MLPH, MMAA, MMADHC, MNAT1, MOB1A, MOB4, MOCS3, MON1B, MON2, MORC3, MORF4L2, MPDU1, MPHOSPH10, MPLKIP, MPND, MRFAP1, MRM2, MRNIP, MRPL1, MRPL16, MRPL19, MRPL20, MRPL21,
MRPL22, MRPL3, MRPL30, MRPL32, MRPL33, MRPL35, MRPL39, MRPL40, MRPL42, MRPL44, MRPL47, MRPL48, MRPL49, MRPL51, MRPL53, MRPL57, MRPL58, MRPL9, MRPS10, MRPS14, MRPS16, MRPS18C, MRPS21, MRPS22, MRPS23,
MRPS24, MRPS27, MRPS28, MRPS30, MRPS34, MRPS35, MRPS7, MRPS9, MRS2, MRTFA, MRTFB, MSL2, MSX2, MTCH2, MTERF3, MTERF4, MTF2, MTFR1L, MTHFD2, MTHFS, MTIF2, MTIF3, MTMR11, MTOR, MTREX,
MTRFR, MUS81, MXD1, MYBBP1A, MYC, MYH7B, MYH9, MYL12A, MYL6, MYLIP, MYLK-AS1, MYNN, MYO1E, MYO5C, MYO6, MYO9B, NAA15, NAA35, NAA38, NABP1, NACA, NAGK, NAMPT, NANP, NANS,
NAP1L1, NAPEPLD, NARF, NBN, NCAPD2, NCBP1, NCBP2, NCEH1, NCK1, NCOR1, NCSTN, NDOR1, NDRG1, NDUFA1, NDUFA12, NDUFA13, NDUFA3, NDUFA7, NDUFA9, NDUFAF1, NDUFAF2, NDUFAF3, NDUFAF5, NDUFAF7, NDUFB1,
NDUFB5, NDUFB9, NDUFC1, NDUFC2, NDUFC2-KCTD14, NDUFS1, NDUFS3, NDUFV3, NEAT1, NECAP2, NECTIN2, NEK7, NELFA, NELFCD, NEU1, NEURL2, NEURL4, NFAT5, NFATC2IP, NFE2L1, NFKBIA, NFKBIE, NFU1, NFX1, NFYA,
NFYB, NFYC, NGRN, NHERF1, NHLRC3, NIF3L1, NIP7, NIPAL2, NIPBL, NIPSNAP1, NIT1, NKIRAS1, NKIRAS2, NMD3, NME1, NME1-NME2, NME3, NME6, NMRAL1, NMT1, NOCT, NOL10, NOL11, NOL6, NOL7,
NOL8, NOM1, NOP53, NOP56, NOP58, NOPCHAP1, NOSIP, NPLOC4, NPM1, NPY1R, NQO1, NR1H3, NR2C2, NR3C2, NR4A2, NRBP1, NRDC, NRF1, NRIP1, NSA2, NSFL1C, NSMAF, NSRP1, NSUN3, NSUN4,
NSUN5, NSUN7, NT5C3A, NUCKS1, NUCLEOLIN, NUDT1, NUDT5, NUDT9, NUFIP2, NUP107, NUP133, NUP160, NUP188, NUP37, NUP54, NUP88, NUS1, NUSAP1, NUTF2, NVL, NXF1, NXNL2, OARD1, OAT, OAZ1,
OAZ3, OFD1, OGA, OGG1, OGT, OIP5, OLMALINC, ORC1, ORC3, ORC4, ORC5, ORMDL1, ORMDL2, OSBPL11, OSBPL8, OSCAR, OSR2, OTUB1, OTUD7B, OXA1L, OXLD1, P4HA1, PA2G4, PAAF1, PABPC1,
PABPC4, PACSIN2, PAF1, PAGR1, PAK1IP1, PAK4, PALB2, PAN3, PAN3-AS1, PANK1, PAPSS1, PARK7, PARL, PARPBP, PATJ, PAWR, PAXBP1, PBLD, PBRM1, PCBP1, PCBP1-AS1, PCCB, PCDH19, PCF11, PCGF2,
PCIF1, PCK2, PCLO, PCMTD1, PCNA-AS1, PCNP, PCNT, PCNX3, PCNX4, PCYT1A, PDAP1, PDCD10, PDCD11, PDCD6, PDCD6IP, PDCD7, PDGFB, PDIA4, PDLIM7, PDSS1, PDSS2, PDXK, PEBP1, PELP1, PEPD,
PEX12, PEX16, PEX3, PEX39, PFDN2, PFDN5, PFKFB2, PGAP3, PGD, PGRMC1, PGS1, PHAX, PHB2, PHC3, PHF21A, PHIP, PHKG2, PHLDA1, PHLDA3, PHTF2, PIAS3, PICALM, PIGB, PIGK, PIGL,
PIGO, PIGT, PIK3R1, PIK3R3, PIM2, PKM, PKP4, PLAG1, PLEKHM3, PLK2, PLK4, PLOD2, PLPP3, PLSCR1, PMAIP1, PMEPA1, PMPCA, PMPCB, PMS1, PMS2P4, PNN, PNP, PNRC1, PNRC2, PODNL1,
POGLUT1, POLE2, POLG, POLG2, POLH, POLI, POLR1A, POLR1D, POLR1H, POLR2A, POLR2C, POLR2G, POLR2M, POLR3B, POLR3C, POLR3D, POLR3G, POLR3GL, POR, POU2F1, PPCS, PPDPF, PPFIA1, PPIA, PPIC,
PPID, PPIG, PPIL3, PPM1B, PPM1G, PPP1CA, PPP1CC, PPP1R12A, PPP1R15B, PPP1R2, PPP1R21, PPP1R35, PPP1R3D, PPP1R8, PPP2CA, PPP2R1A, PPP2R3C, PPP2R5D, PPP2R5E, PPP3CA, PPP3CA-DT, PPP4R3A, PPP4R3B, PPP6R1, PPWD1,
PQBP1, PRADC1, PRCC, PRDX1, PRDX3, PREPL, PRKAB2, PRKAG1, PRKDC, PRMT6, PRMT9, PRORP, PROSER1, PRP4K, PRPF3, PRPF38A, PRPF38B, PRPF40A, PRPSAP1, PRR12, PRR13, PRRC2C, PRRG2, PRXL2A, PSMA2,
PSMA3, PSMA3-AS1, PSMA5, PSMA6, PSMB1, PSMB10, PSMB4, PSMB6, PSMC2, PSMC3, PSMC5, PSMC6, PSMD11, PSMD12, PSMD14, PSMD2, PSMD4, PSMD5, PSMD8, PSMG3, PSPC1, PSPH, PSRC1, PTAR1, PTBP1,
PTCD2, PTCD3, PTDSS1, PTEN, PTGES3, PTGR2, PTMA, PTP4A1, PTPA, PTPN1, PTPN12, PTPN13, PTPN4, PTPRK, PTRH2, PTRHD1, PUM1, PUM3, PURB, PWWP2A, PXT1, PYM1, QARS, QSOX1, RAB10,
RAB11A, RAB14, RAB21, RAB28, RAB2A, RAB30, RAB33B, RAB34, RAB5A, RAB8A, RABEP1, RABGAP1, RABGEF1, RABIF, RACK1, RAD1, RAD23B, RAF1, RALA, RALY, RANBP10, RANBP3, RAP1GDS1, RAP2B, RAP2C,
RAPGEF6, RARS1, RARS2, RASA1, RB1CC1, RBBP5, RBBP7, RBM12, RBM12B, RBM12B-AS1, RBM14, RBM14-RBM4, RBM15, RBM22, RBM25, RBM28, RBM3, RBM34, RBM39, RBM4, RBM45, RBM4B, RBM8A, RBMX, RBSN,
RCC1, RCC1L, RCHY1, RCOR1, RDH10, RECQL5, RETSAT, REV3L, REXO4, RFWD3, RFX3, RFXANK, RGL2, RGS16, RHBDD3, RHOA, RHOB, RHOBTB3, RHOV, RICTOR, RINT1, RIOK1, RIOX1, RIPK2, RITA1,
RLF, RMDN1, RMI1, RMND1, RMND5B, RNASE4, RND1, RND3, RNF103, RNF113A, RNF115, RNF13, RNF151, RNF169, RNF185, RNF26, RNF34, RNF4, RNF40, RNF41, RNF43, RNF6, RNF7, RNPS1, RO60,
RPAIN, RPF1, RPF2, RPL10, RPL10A, RPL11, RPL12, RPL13, RPL13A, RPL13AP5, RPL14, RPL15, RPL17, RPL17-C18orf32, RPL18, RPL18A, RPL22L1, RPL23, RPL23A, RPL24, RPL26, RPL26L1, RPL27, RPL27A, RPL28,
RPL29, RPL3, RPL30, RPL31, RPL34, RPL35, RPL35A, RPL36, RPL36A, RPL36A-HNRNPH2, RPL36AL, RPL37, RPL37A, RPL38, RPL39, RPL4, RPL41, RPL5, RPL6, RPL7, RPL7A, RPL7L1, RPL8, RPL9, RPLP0,
RPLP1, RPN1, RPP38, RPP38-DT, RPRD2, RPS10, RPS10-NUDT3, RPS11, RPS12, RPS13, RPS14, RPS15, RPS15A, RPS16, RPS19, RPS2, RPS20, RPS21, RPS23, RPS24, RPS25, RPS26, RPS27, RPS27A, RPS27L,
RPS28, RPS3, RPS3A, RPS4X, RPS5, RPS6, RPS7, RPS8, RPS9, RPSA, RPUSD3, RPUSD4, RRAS, RRBP1, RRM2B, RRP15, RRP36, RSBN1, RSBN1L, RSF1, RSL1D1, RSRC1, RSRC2, RTL8A, RTL8C,
RUFY1, RUSF1, RWDD1, S100A1, S100A10, S100A11, S100A13, SACK1B, SACK1D, SAE1, SAP18, SAP30BP, SAP30L, SAR1A, SAR1B, SARAF, SARNP, SART1, SAT1, SAXO2, SBDSP1, SCAF1, SCAF11, SCAMP1, SCAND1,
SCARNA16, SCARNA2, SCFD1, SDE2, SDHAF1, SDHAF2, SDR39U1, SEC11A, SEC13, SEC14L1, SEC23B, SEC24C, SEC31A, SEC61B, SEC61G, SEC62, SELENOI, SELENOT, SELENOW, SEMA3C, SENP6, SEPHS2, SEPSECS, SEPTIN2, SEPTIN7,
SERINC4, SERP1, SERPINH1, SERPINI1, SERTAD1, SERTAD2, SESN2, SET, SETD1B, SETD3, SETD4, SETD5, SF3B1, SF3B2, SF3B3, SF3B4, SF3B5, SF3B6, SFI1, SFN, SFPQ, SFT2D2, SFT2D3, SFXN2, SGO1,
SGSM2, SHISA2, SHOC2, SIKE1, SINHCAF, SIPA1L3, SIRAL1, SIX4, SKA3, SKAP2, SKIC8, SKP1, SLC10A3, SLC12A2, SLC15A4, SLC19A2, SLC1A5, SLC20A1, SLC25A14, SLC25A16, SLC25A21, SLC25A24, SLC25A28, SLC25A3, SLC25A30,
SLC25A40, SLC2A1, SLC30A1, SLC30A6, SLC30A9, SLC33A1, SLC35A4, SLC35B3, SLC35E1, SLC38A1, SLC38A2, SLC38A6, SLC39A1, SLC39A10, SLC39A6, SLC39A9, SLC3A2, SLC44A1, SLC4A1AP, SLC50A1, SLC5A6, SLC66A3, SLC6A14, SLC71A1, SLC9A1,
SLC9A8, SLF2, SLFN5, SLIRP, SLTM, SLU7, SLX4IP, SLX9, SMAD6, SMARCD2, SMARCE1, SMC2, SMDT1, SMG5, SMG8, SMIM13, SMIM14, SMIM15, SMNDC1, SMURF2, SNAI1, SNAP47, SNHG1, SNHG12, SNHG15,
SNHG20, SNHG29, SNHG3, SNHG32, SNHG5, SNHG6, SNHG7, SNHG8, SNHG9, SNORA13, SNORA16A, SNORA17A, SNORA17B, SNORA21, SNORA24, SNORA26, SNORA3A, SNORA44, SNORA50C, SNORA57, SNORA6, SNORA61, SNORA64, SNORA70, SNORA71D,
SNORA78, SNORA84, SNORA9, SNORD101, SNORD104, SNORD110, SNORD12B, SNORD12C, SNORD15A, SNORD18A, SNORD1C, SNORD2, SNORD24, SNORD25, SNORD26, SNORD27, SNORD28, SNORD29, SNORD35B, SNORD36B, SNORD42B, SNORD43, SNORD44, SNORD46, SNORD48,
SNORD49A, SNORD49B, SNORD50A, SNORD50B, SNORD54, SNORD55, SNORD58A, SNORD58B, SNORD59A, SNORD60, SNORD61, SNORD68, SNORD74, SNORD75, SNORD76, SNORD77, SNORD95, SNRNP27, SNRNP35, SNRNP40, SNRNP48, SNRNP70, SNRPB, SNRPB2, SNRPE,
SNX1, SNX13, SNX17, SNX29, SNX3, SNX4, SNX5, SOAT1, SOCS1, SOCS4, SON, SOS1, SOX4, SP110, SP2, SP3, SPAG9, SPATA17, SPATA4, SPATA7, SPATS2, SPCS2, SPHK2, SPICE1, SPIN3,
SPINT2, SPOUT1, SPPL2A, SPRTN, SPRYD4, SPTLC1, SPTLC2, SPTSSA, SPTSSB, SREK1, SRP19, SRP54, SRP72, SRRT, SRSF1, SRSF2, SRSF3, SRSF4, SRSF5, SRSF7, SS18, SSBP1, SSBP2, SSR1, SSR3,
ST20, ST20-AS1, ST20-MTHFS, ST3GAL1, ST7L, ST8SIA4, STAG1, STAG2, STAG3L4, STAM, STARD5, STAT1, STC1, STC2, STIL, STIP1, STK11, STK17B, STK3, STRADA, STT3B, STX10, STX16, STX16-NPEPL1, STX5,
STX6, STXBP3, STXBP4, STYXL1, SUB1, SUFU, SUGCT, SUGP1, SUGT1, SUGT1P3, SUMF1, SUMO2, SUPT4H1, SUPT7L, SUV39H2, SVIL, SYAP1, SYDE2, SYF2, SYP, SYPL1, SYT10, SYTL2, TAB1, TACO1,
TADA1, TAF12, TAF13, TAF1B, TAF1D, TAF2, TAF4, TAF5, TAF6, TAF7, TAF8, TAOK1, TAOK3, TAPBPL, TARS2, TATDN1, TAX1BP3, TBC1D10C, TBC1D15, TBC1D22A, TBC1D5, TBC1D9, TBCC, TBCE, TBCK,
TBK1, TBP, TBX3, TCEA1, TCF12, TCHP, TCTA, TDG, TDRKH, TEN1, TEN1-CDK3, TENT5A, TENT5C, TEP1, TERF1, TERF2IP, TESK2, TFAM, TFAP2C, TFAP4, TFG, TFIP11, TFRC, TGOLN2, TGS1,
THADA, THAP5, THAP6, THAP7, THAP7-AS1, THBD, THBS1, THEM4, THEM6, THOC2, THOC5, THUMPD3, TIAL1, TIFA, TIGD1, TIMELESS, TIMM17B, TIMM22, TIMM50, TIMM8A, TIMMDC1, TINF2, TIPARP, TIPARP-AS1, TK1,
TKFC, TLE3, TM2D1, TM2D3, TM7SF2, TM9SF4, TMA16, TMBIM4, TMBIM6, TMED2, TMEM101, TMEM11, TMEM126A, TMEM126B, TMEM128, TMEM131, TMEM138, TMEM144, TMEM167A, TMEM168, TMEM179B, TMEM18, TMEM187, TMEM198B, TMEM203,
TMEM209, TMEM222, TMEM223, TMEM234, TMEM238, TMEM242, TMEM267, TMEM39A, TMEM43, TMEM60, TMEM63A, TMEM64, TMEM68, TMEM69, TMEM70, TMEM79, TMEM87B, TMOD3, TMPO, TMSB10, TMSB4X, TMTC2, TMX1, TNFRSF10A, TNFRSF10A-DT,
TNFRSF21, TNPO1, TNPO3, TNRC18, TOB1, TOB2, TOB2P1, TOMM6, TOMM7, TOMM70, TOP1, TOP2B, TOPORS, TOR1A, TOR1AIP1, TOR3A, TP53, TP53BP2, TP53I13, TP53RK, TP53TG1, TPBG, TPD52L2, TPI1, TPI1P2,
TPMT, TPRA1, TPRKB, TPRN, TRA2A, TRA2B, TRAF3IP2-AS1, TRAF7, TRAFD1, TRAPPC12, TRAPPC2, TRAPPC2L, TRAPPC4, TRAPPC6B, TRAPPC8, TRIB1, TRIM25, TRIM33, TRIM4, TRIM41, TRIM52, TRIP11, TRIP12, TRIP4, TRIR,
TRMO, TRMT10C, TRMT11, TRMT5, TRPM7, TRUB1, TRUB2, TSACC, TSC1, TSC22D2, TSEN2, TSNAX, TSNAX-DISC1, TSNAXIP1, TSPYL1, TSPYL5, TSR1, TSSK6, TSTD2, TTC13, TTC17, TTC19, TTC23, TTC31, TTC32,
TTC9C, TTF2, TUBA1B, TUBA1C, TUBB4B, TUBGCP5, TUFM, TUFT1, TUT1, TUT7, TXN, TXNDC15, TXNDC16, TXNDC17, TXNDC9, TXNIP, TXNL4B, TYSND1, TYW1B, TYW2, TYW5, U2SURP, UACA, UBA2, UBA3,
UBA52, UBAC2, UBAC2-AS1, UBAP2L, UBB, UBC, UBE2A, UBE2B, UBE2D2, UBE2L3, UBE2W, UBE2Z, UBE3B, UBE4A, UBE4B, UBIAD1, UBL3, UBL7, UBN1, UBN2, UBQLN2, UBR2, UBR3, UBR5, UCHL5,
UCK2, UCP2, UFC1, UFL1, UFSP1, UGCG, UGDH, UGGT1, UGP2, ULK1, ULK2, UNC13B, UNC45A, UNC50, UNC79, UQCC3, UQCC6, UQCR10, UQCRB, UQCRC2, UQCRH, UQCRQ, URB1, URB1-DT, URM1,
USE1, USF1, USO1, USP1, USP15, USP21, USP28, USP3, USP34, USP39, USP40, USP42, USP47, USP48, USP53, USP8, USPL1, UTP11, UTP14A, UTP3, UVRAG, VAMP1, VAMP4, VASP, VBP1,
VCL, VCPKMT, VHL, VIRMA, VMA22, VMP1, VPS11, VPS13B, VPS25, VPS26A, VPS37A, VPS72, WAC, WARS2, WASF2, WASL, WBP11, WBP4, WDFY2, WDFY3, WDFY3-AS2, WDHD1, WDPCP, WDR1, WDR12,
WDR20, WDR33, WDR4, WDR47, WDR5B, WDR74, WDR75, WDR82, WDR87, WDR89, WDR91, WHAMM, WNK1, WRAP53, WSB1, WTAP, WWP1, WWTR1-AS1, XBP1, XIAP, XKR9, XPC, XPO1, XPO5, XPOT,
XPR1, XRCC4, XRCC5, XRN2, XRRA1, XTBD1, YBX1, YEATS4, YIPF6, YKT6, YLPM1, YTHDC1, YTHDC2, YWHAE, YWHAZ, YY1AP1, ZBED11, ZBTB1, ZBTB10, ZBTB11, ZBTB25, ZBTB37, ZBTB4, ZBTB45, ZBTB6,
ZBTB7B, ZC2HC1A, ZC3H10, ZC3H15, ZC3H4, ZC3H6, ZC3H7A, ZC3HC1, ZCCHC17, ZCCHC2, ZCCHC3, ZCCHC8, ZCWPW1, ZDHHC17, ZDHHC4, ZDHHC7, ZFAND1, ZFAND2B, ZFAND3, ZFAND5, ZFAND6, ZFAS1, ZFAT, ZFP36L2, ZFP62,
ZFP64, ZFYVE16, ZFYVE26, ZHX1, ZHX1-C8orf76, ZHX2, ZKSCAN1, ZKSCAN5, ZMAT5, ZMPSTE24, ZMYM5, ZMYND12, ZNF133, ZNF143, ZNF148, ZNF174, ZNF18, ZNF180, ZNF2, ZNF219, ZNF248, ZNF250, ZNF253, ZNF254, ZNF26,
ZNF260, ZNF267, ZNF277, ZNF280C, ZNF282, ZNF292, ZNF362, ZNF394, ZNF398, ZNF408, ZNF410, ZNF414, ZNF425, ZNF430, ZNF449, ZNF48, ZNF497, ZNF518A, ZNF526, ZNF564, ZNF621, ZNF622, ZNF627, ZNF629, ZNF672,
ZNF675, ZNF687, ZNF689, ZNF700, ZNF703, ZNF736, ZNF74, ZNF764, ZNF778, ZNF786, ZNF789, ZNF92, ZNFX1, ZRANB2, ZSCAN25, ZSCAN31, ZSCAN32, ZSWIM1, ZSWIM3, ZSWIM6, ZSWIM7, ZWILCH, ZWINT, ZZZ3

Set: TAF1_MCF-7_hg19_2
